# pf4

Organism: Homo sapiens
Source: Harmonizome dataset GeneRIF Biological Term Annotations
Set type: biological term
Association: gene-biological term associations from literature-supported statements describing functions of genes
Measurement: association by literature curation

platelet factor 4. This gene encodes a member of the CXC chemokine family. This chemokine is released from the alpha granules of activated platelets in the form of a homotetramer which has high affinity for heparin and is involved in platelet aggregation. This protein is chemotactic for numerous other cell type and also functions as an inhibitor of hematopoiesis, angiogenesis and T-cell function. The protein also exhibits antimicrobial activity against Plasmodium falciparum. [provided by RefSeq, Oct 2014] (NCBI Entrez Gene Database, 5196)

Genes (21):
FLT1 PF4 PKNOX1 ELF1 TGFB1 PPBPP1 CPB2 PROC APOH USF2 USF1 VEGFA CCL5 KDR RUNX1 THBD CTSG PPBP ACKR1 SELP FLI1
